GO term: response to muscle activity
Species: Homo sapiens
Database: Gene Ontology annotations
Description: Any process that results in a change in state or activity of a cell or an organism (in terms of movement, secretion, enzyme production, gene expression, etc.) as a result of a muscle activity stimulus.
Identifier: GO:0014850
Parent terms: is a response to activity
Child terms with annotated genes: response to muscle activity involved in regulation of muscle adaptation (4)
Aspect: biological process
Evidence codes: IBA biological aspect of ancestor; IDA direct assay; IEA electronic annotation; IMP mutant phenotype; ISS sequence or structural similarity

Genes annotated directly (6):
- PERM1 (PPARGC1 and ESRR induced regulator, muscle 1): involved in, IDA PMID:23836911; IBA; IEA
- RYR2 (ryanodine receptor 2): involved in, IMP (occurs in heart) PMID:17875969
- PPARGC1A (PPARG coactivator 1 alpha): involved in, ISS
- CAPN3 (calpain 3): involved in, ISS
- FNDC5 (fibronectin type III domain containing 5): involved in, ISS
- METRNL (meteorin like, glial cell differentiation regulator): involved in, ISS; IEA

Genes annotated directly: involved in, IEA (18):
- ADSL (adenylosuccinate lyase)
- SLC38A2 (solute carrier family 38 member 2)
- ABCG8 (ATP binding cassette subfamily G member 8)
- FN1 (fibronectin 1)
- TOMM20 (translocase of outer mitochondrial membrane 20)
- ATP5F1A (ATP synthase F1 subunit alpha)
- RBP4 (retinol binding protein 4)
- ITGB1 (integrin subunit beta 1)
- SRD5A1 (steroid 5 alpha-reductase 1)
- POSTN (periostin)
- ITGA2 (integrin subunit alpha 2)
- SLC7A5 (solute carrier family 7 member 5)
- MIR762 (microRNA 762)
- ABCG5 (ATP binding cassette subfamily G member 5)
- FIS1 (fission, mitochondrial 1)
- PRKN (parkin RBR E3 ubiquitin protein ligase)
- MSTN (myostatin)
- ITGA5 (integrin subunit alpha 5)

Further genes annotated to more specific terms (4):
IL10, MYOG, IL10RA, AGT
